# somatodendritic compartment

Organism: Canis lupus familiaris
Source: Gene Ontology annotations
Aspect: cellular component
Further genes annotated only to more specific terms: 481
Evidence codes: IEA electronic annotation

The region of a neuron that includes the cell body (cell soma) and dendrite(s), but excludes the axon.

Genes annotated directly: located in, IEA (5):
CACNG2, GRID2, CACNG3, STX4, RAB5A

Identifier: GO:0036477
Parent terms: is a cellular anatomical structure
Child terms with annotated genes: neuronal cell body (215); dendritic tree (362)
